# Abnormal Apoptosis MP:0001648

Organism: Mus musculus
Source: Enrichr library MGI Mammalian Phenotype Level 4 2024
Set type: genes associated with a phenotype
Resource: http://www.informatics.jax.org/

Genes (51):
Adar, Apaf1, Aven, Bad, Bcl2l1, Bcl6, Birc5, Braf, Casp2, Casp3, Casp9, Ccn1, Cdkn2c, Cdkn2d, Cenpa, Cstb, Ctnnbip1, Cyp26b1, Ddx25, Dffa, Dnase2a, E4f1, Ehmt2, Fas, Cycs,
Gpx4, Lum, Mlh1, Morc1, P2rx7, Pitpna, Plk4, Psen1, Raf1, S100a4, Sirt2, Slc4a2, Smn1, Smpd1, Smyd1, Stil, Stub1, Syvn1, Tfap2a, Tiam1, Timp3, Trp53, Uaca, Unc5b, Blm,
Zfp36l1
